Compounds and their targets, DrugCentral
Organism: Peptoclostridium difficile (strain 630)

fidaxomicin: DNA-directed RNA polymerase (rpoZ|rpoB|rpoC|rpoA; inhibitor; mechanism of action; enzyme)
